Relations of Homo sapiens TMEM213 in curated interaction databases, through Pathway Commons

TMEM213 interacts with ALG11 (IntAct/BioGRID) [PMID 28514442, 33961781]; DCUN1D5 (IntAct/BioGRID) [PMID 28514442]; EFNB1 (IntAct/BioGRID) [PMID 28514442, 33961781]; GLMN (IntAct/BioGRID) [PMID 28514442, 33961781]; MAL (BioGRID) [PMID 32296183]; MAT2A (BioGRID) [PMID 25416956]; METAP2 (IntAct/BioGRID) [PMID 28514442, 33961781]; PGRMC1 (BioGRID) [PMID 32296183]; TCF4 (BioGRID) [PMID 25416956].